Organism: Homo sapiens
Source: Rat Genome Database disease ontology annotations
Evidence codes: EXP inferred from experiment; IAGP association of genotype and phenotype; IDA direct assay; IEP expression pattern; IMP mutant phenotype

Genes annotated directly (86):
- ABCB1 (ATP binding cassette subfamily B member 1): IEP PMID:22223515
- ADRB2 (adrenoceptor beta 2): susceptibility, IAGP PMID:17621827
- AIRE (autoimmune regulator): IAGP from ClinVar PMID:25741868
- ALOX12 (arachidonate 12-lipoxygenase, 12S type): IEP PMID:20554417
- ALOX15 (arachidonate 15-lipoxygenase): EXP from CTD PMID:30643255; IEP PMID:20554417
- ALOX5 (arachidonate 5-lipoxygenase): IEP PMID:15940133
- ANG (angiogenin): IEP PMID:21711968
- ANXA1 (annexin A1): IEP PMID:20549082
- BDNF (brain derived neurotrophic factor): IEP PMID:19958603
- CAT (catalase): IEP PMID:16287205
- CCL1 (C-C motif chemokine ligand 1): IEP PMID:20598643
- CCL11 (C-C motif chemokine ligand 11): IEP PMID:10415058
- CCL2 (C-C motif chemokine ligand 2): IEP PMID:22287435
- CCL20 (C-C motif chemokine ligand 20): IEP PMID:19027509; IEP PMID:22287435
- CCL24 (C-C motif chemokine ligand 24): IEP PMID:10415058
- CCL26 (C-C motif chemokine ligand 26): IEP PMID:21303604
- CCR2 (C-C motif chemokine receptor 2): IEP PMID:22287435
- CCR6 (C-C motif chemokine receptor 6): IEP PMID:22287435
- CFTR (CF transmembrane conductance regulator): IAGP from ClinVar PMID:11186891
- CHIA (chitinase acidic): IDA PMID:21711963; IEP PMID:16871939; IEP PMID:19786213
- CHIT1 (chitinase 1): IDA PMID:21711963; IEP PMID:19786213
- CRLF2 (cytokine receptor like factor 2): IEP PMID:20924287
- CXCL1 (C-X-C motif chemokine ligand 1): IEP PMID:19178793
- CYSLTR1 (cysteinyl leukotriene receptor 1): IEP PMID:16689996; IEP PMID:16739673; IMP PMID:11591188
- DNAH1 (dynein axonemal heavy chain 1): IAGP from ClinVar PMID:25741868
- DNAH11 (dynein axonemal heavy chain 11): IAGP from ClinVar PMID:25741868
- DNAH5 (dynein axonemal heavy chain 5): IAGP from ClinVar PMID:25741868
- EGR1 (early growth response 1): IEP PMID:19158123
- FAS (Fas cell surface death receptor): IEP PMID:15283292
- FGF1 (fibroblast growth factor 1): IEP PMID:16720444
- FGF2 (fibroblast growth factor 2): IEP PMID:16720444
- GSTM1 (glutathione S-transferase mu 1): IAGP PMID:16550944
- GSTT1 (glutathione S-transferase theta 1): IAGP PMID:19701760
- HGF (hepatocyte growth factor): IEP PMID:16982975
- HLA-B (major histocompatibility complex, class I, B): susceptibility, IAGP PMID:18922348
- HLA-DQA1 (major histocompatibility complex, class II, DQ alpha 1): IAGP PMID:10718431 | susceptibility, IAGP PMID:16890076
- HLA-DQB1 (major histocompatibility complex, class II, DQ beta 1): IAGP PMID:10718431 | susceptibility, IAGP PMID:16890076
- HLA-DRB1 (major histocompatibility complex, class II, DR beta 1): IAGP PMID:10718431
- ICAM1 (intercellular adhesion molecule 1): IEP PMID:11593541
- IFNG (interferon gamma): IEP PMID:9149164
- IGF1 (insulin like growth factor 1): IEP PMID:18202785
- IL10 (interleukin 10): IEP PMID:22462754
- IL13 (interleukin 13): IEP PMID:23969075
- IL16 (interleukin 16): IEP PMID:17431659
- IL17A (interleukin 17A): IEP PMID:20506642; IEP PMID:21091665; IEP PMID:29311948
- IL17F (interleukin 17F): IEP PMID:29311948
- IL1A (interleukin 1 alpha): IAGP PMID:17638785 | susceptibility, IAGP PMID:12752325
- IL21 (interleukin 21): IEP PMID:29311948
- IL22 (interleukin 22): IEP PMID:29311948
- IL5RA (interleukin 5 receptor subunit alpha): IEP PMID:12752323
- IL9 (interleukin 9): IEP PMID:15007348
- ITGAL (integrin subunit alpha L): IEP PMID:11593541
- JUN (Jun proto-oncogene, AP-1 transcription factor subunit): IEP PMID:19158123
- KDR (kinase insert domain receptor): IEP PMID:12515274
- KITLG (KIT ligand): EXP from CTD PMID:15813808
- LEPR (leptin receptor): IEP PMID:20422702
- MBL2 (mannose binding lectin 2): IEP PMID:19593977
- MET (MET proto-oncogene, receptor tyrosine kinase): IEP PMID:16982975
- MMP1 (matrix metallopeptidase 1): IEP PMID:23064462
- MMP2 (matrix metallopeptidase 2): IEP PMID:23064462 | treatment, IEP PMID:21305560
- MMP9 (matrix metallopeptidase 9): IEP PMID:23064462 | disease progression, IEP PMID:23987197 | susceptibility, IAGP PMID:19958602
- MUC5AC (mucin 5AC, oligomeric mucus/gel-forming): IEP PMID:15715404
- NOS2 (nitric oxide synthase 2): IAGP PMID:18714530; IEP PMID:12762002; IEP PMID:20554417
- NOS3 (nitric oxide synthase 3): IEP PMID:15942806
- PDE4D (phosphodiesterase 4D): IAGP PMID:24142618
- PLAUR (plasminogen activator, urokinase receptor): IEP PMID:21711960
- PON1 (paraoxonase 1): IEP PMID:23238704
- PPP1R9B (protein phosphatase 1 regulatory subunit 9B): IEP PMID:18391768
- PTGDR2 (prostaglandin D2 receptor 2): disease progression, IEP PMID:36466917
- PTGS1 (prostaglandin-endoperoxide synthase 1): IEP PMID:16517580
- PTGS2 (prostaglandin-endoperoxide synthase 2): IEP PMID:16517580
- SLC2A10 (solute carrier family 2 member 10): IAGP from ClinVar PMID:17935213; IAGP from ClinVar PMID:18774132
- SOD1 (superoxide dismutase 1): IEP PMID:16540901; IEP PMID:23921602
- SOD2 (superoxide dismutase 2): IEP PMID:23921602
- SOD3 (superoxide dismutase 3): IEP PMID:16540901
- STAT3 (signal transducer and activator of transcription 3): IDA PMID:22959364
- TGFB1 (transforming growth factor beta 1): IEP PMID:12761968; IEP PMID:18423831; IEP PMID:23406597
- TLR2 (toll like receptor 2): IEP PMID:15836755
- TLR4 (toll like receptor 4): IEP PMID:23157229
- TLR7 (toll like receptor 7): IEP PMID:23157229
- TNC (tenascin C): IEP PMID:12916355
- TNF (tumor necrosis factor): IAGP PMID:17638785
- TNFRSF1A (TNF receptor superfamily member 1A): IEP PMID:19095579
- TNFRSF1B (TNF receptor superfamily member 1B): IEP PMID:19095579
- TSLP (thymic stromal lymphopoietin): IEP PMID:20924287
- VEGFA (vascular endothelial growth factor A): IEP PMID:12761968

Further genes annotated to more specific terms (5):
TBX21, PTGER2, HLA-DRA, WFDC2, LTC4S

Disease: Nasal Polyps
Focal accumulations of EDEMA fluid in the NASAL MUCOSA accompanied by HYPERPLASIA of the associated submucosal connective tissue. Polyps may be NEOPLASMS, foci of INFLAMMATION, degenerative lesions, or malformations.
Identifier: DOID:9001472
Synonyms: Nasal Polyp; Nasal Polyposis
Parent terms: is a nose disease; is a Polyps
Child terms with annotated genes: bronchiectasis and nasal polyposis (1); asthma, nasal polyps, and aspirin intolerance (4); Asthma and Nasal Polyps (1)
